Set: sweet taste receptor activity (GO:0033041)
Species: Drosophila melanogaster
Database: FlyEnrichr library GO Molecular Function 2018
Set type: genes annotated to a Gene Ontology molecular function

Genes (30):
- Gr10b (Gustatory receptor 10b)
- Gr22a (Gustatory receptor 22a)
- Gr22b (Gustatory receptor 22b)
- Gr22c (Gustatory receptor 22c)
- Gr22d (Gustatory receptor 22d)
- Gr22e (Gustatory receptor 22e)
- Gr22f (Gustatory receptor 22f)
- Gr36a (Gustatory receptor 36a)
- Gr36b (Gustatory receptor 36b)
- Gr36c (Gustatory receptor 36c)
- Gr43a (Gustatory receptor 43a)
- Gr58a (Gustatory receptor 58a)
- Gr58b (Gustatory receptor 58b)
- Gr59a (Gustatory receptor 59a)
- Gr59b (Gustatory receptor 59b)
- Gr59c (Gustatory receptor 59c)
- Gr59d (Gustatory receptor 59d)
- Gr59e (Gustatory receptor 59e)
- Gr59f (Gustatory receptor 59f)
- Gr5a (Gustatory receptor 5a)
- Gr61a (Gustatory receptor 61a)
- Gr64a (Gustatory receptor 64a)
- Gr64b (Gustatory receptor 64b)
- Gr64c (Gustatory receptor 64c)
- Gr64d (Gustatory receptor 64d)
- Gr64e (Gustatory receptor 64e)
- Gr64f (Gustatory receptor 64f)
- Gr98b (Gustatory receptor 98b)
- Gr98c (Gustatory receptor 98c)
- Gr98d (Gustatory receptor 98d)
